InterPro Predicted Protein Domain Annotations
Organism: Homo sapiens
Source: Harmonizome
Protein domains predicted for gene products based on sequence similarity to known domain signatures

INO80 complex, subunit Ies6: INO80C
Ion transport N-terminal: HCN1, HCN2, HCN3, HCN4
Translation initiation factor IF2/IF5, zinc-binding: EIF2S2, EIF5
Ribosomal protein S21: MRPS21
Calcium-transporting ATPase type 2C member 2: ATP2C2
Sodium channel subunit beta-1/beta-3: SCN1B, SCN3B
Poly(A)-specific ribonuclease, RNA-binding: PARN
Enhancer of polycomb protein: EPC1, EPC2
PAB-dependent poly(A)-specific ribonuclease subunit PAN2: PAN2
Sorting nexin-1: SNX1
TIR domain-containing adapter molecule 1: TICAM1
Heat shock transcription factor family: HSF1, HSF2, HSF4, HSF5, HSFX2, HSFY2
PR domain zinc finger protein 16: PRDM16
Zinc finger protein 496: ZSCAN29
SLIDE domain: SMARCA1, SMARCA5
Protein-arginine deiminase, C-terminal: PADI1, PADI2, PADI3, PADI4, PADI6
Xylose isomerase-like, TIM barrel domain: HYI
Methylated-DNA-[protein]-cysteine S-methyltransferase, active site: MGMT
Multi-copper polyphenol oxidoreductase, laccase: LACC1
RNase L inhibitor RLI, possible metal-binding domain: ABCE1, TSR3
WAP four-disulfide core domain protein 12: WFDC12
Phosphatidylinositol 4-kinase: PI4KB
Serum albumin, N-terminal: AFM, AFP, ALB, GC
Protein transport protein SecG/Sec61-beta/Sbh: SEC61B
Matrix metalloproteinase-25: MMP25
Pre-mRNA-splicing factor 3: PRPF3
Divalent ion tolerance protein, CutA: CUTA
Aconitase family, 4Fe-4S cluster binding site: ACO1, ACO2, IREB2
Integrin beta-5 subunit: ITGB5
Aspartyl/Asparaginyl-tRNA synthetase, class IIb: DARS1, DARS2, NARS1, NARS2
